positive regulation of leukocyte proliferation
Bos taurus, Gene Ontology annotations

Any process that activates or increases the frequency, rate or extent of leukocyte proliferation.

Identifier: GO:0070665
Synonyms: up regulation of leukocyte proliferation; up-regulation of leukocyte proliferation; upregulation of leukocyte proliferation
Parent terms: is a positive regulation of cell population proliferation; is a regulation of leukocyte proliferation
Regulates: positively regulates leukocyte proliferation
Child terms with annotated genes: positive regulation of mononuclear cell proliferation (65); positive regulation of mast cell proliferation (1); positive regulation of osteoclast proliferation (3)
Aspect: biological process
Evidence codes: IEA electronic annotation

Genes annotated directly (2):
- JAK2 (Janus kinase 2): involved in, IEA
- CSF2 (colony stimulating factor 2): involved in, IEA

Further genes annotated to more specific terms (68):
AGER, AIF1, ANXA1, BCL6, BMI1, BOLA-DMB, CCDC88B, CCL5, CD276, CD28, CD320, CD3E, CD40LG, CD6, CD74, CD81, EPHB2, FADD, FCRL3, FGF10, GPR183, HHLA2, ICOSLG, IFNG, IGF1,
IGF2, IGFBP2, IL12A, IL12B, IL12RB1, IL15, IL1A, IL1B, IL21, IL23A, IL2RA, IL4, IL6, IL6ST, IL7, IRS2, LEP, LYN, MEF2C, NCKAP1L, NMB, NMBR, OCSTAMP, PPP3CA, PTPN22,
PTPRC, PYCARD, RASAL3, SASH3, SHH, STAT5A, STAT5B, TFRC, TLR9, TMIGD2, TNFRSF13C, TNFSF4, TNFSF9, TRAF6, TYK2, VAV3, ZNF335, ZP3
